# PSKH1 (protein serine kinase H1)

Organism: Homo sapiens
Source: KEA3, ARCHS4.coexp library
Content: genes co-expressed with the kinase across public RNA-seq samples

Co-expressed genes (300):
ABCD1, ABL1, ACADVL, ACIN1, ACTN4, ADAM15, AKT1, AKT1S1, ANAPC2, ANKRD52, ANXA11, ANXA6, AP2A1, AP2M1, APH1A, ARF3, ARFGAP1, ATG9A, ATN1, ATP13A1, ATXN2L, ATXN7L3, BAG6, BAX, BCAR1,
BCL9L, BLTP2, BSG, BTBD2, CALR, CANT1, CAPN1, CAPN15, CAPNS1, CARM1, CCAR2, CCDC71, CD151, CDC42BPB, CDK16, CENPB, CERS2, CHERP, CHMP1A, CHMP4B, CHPF, CHPF2, CHTF8, CLCN7, CLIC1,
CLPTM1, CLUH, CNN2, CNOT12, COL18A1, COPG1, CORO1B, CPSF1, CPSF7, CPTP, CSNK1G2, CTDNEP1, CTDSP1, DAG1, DAPK3, DCAF15, DGCR2, DLST, DNAJC5, DNASE1L1, DNM2, DVL1, DVL3, ECE1, EDC4,
EEF2, EIF3C, EIF4G1, EIF4H, ELK1, ERF, ERGIC1, ESRRA, EXOC7, FAM234A, FASTK, FBRS, FBXL19, FBXW5, FKBP10, FLII, FLNA, FLOT2, FURIN, GALNT2, GANAB, GCN1, GIPC1, GLYR1, GNAI2,
GNB2, GPR107, GRINA, GRN, GSK3A, GTF3C1, HCFC1, HDLBP, HIRA, HNRNPL, HNRNPUL1, HNRNPUL2-BSCL2, HSF1, IMPDH1, INF2, INO80E, INPPL1, INTS1, IP6K3, IRAK1, IRF2BP1, ISY1-RAB43, KDM5C, KHSRP, KIAA2013,
KLF16, LAMB2, LAMP1, LASP1, LDB1, LMF2, LRP10, LRP5, LZTS2, MAN1B1, MAP2K2, MAP3K11, MAPKAPK2, MARK2, MAZ, MBOAT7, MBTPS1, MED25, MGAT4B, MINK1, MLLT1, MOGS, MRPL48, MXD4, MYH9,
MYO1C, NACC1, NAGLU, NCLN, NCOR2, NDOR1, NDST1, NECTIN2, NELFB, NFE2L1, NHSL3, NIBAN2, NOMO2, NOP9, NUCB1, OGDH, OGFR, P4HB, PACS1, PACSIN2, PBX2, PCNX3, PDLIM7, PFKL, PGAP6,
PHC2, PHRF1, PIEZO1, PIK3R2, PITPNM1, PKN1, PLCB3, PLCG1, PLEKHA4, PLOD1, PLXNB2, PLXND1, PNPLA6, PPP1R12C, PPP1R9B, PPP6R1, PRKACA, PRKCSH, PRPF18, PRR12, PRRC2A, PSMD3, PTPA, PTPN23, PXN,
PYGO2, RAB1B, RAB35, RAB5C, RALY, RAVER1, RBM15B, REPIN1, REXO1, RFNG, RNF40, RPE, RPS6KA4, RRBP1, RXRA, SBF1, SBNO2, SCAF1, SCAP, SCRIB, SCYL1, SDF4, SEC16A, SEC61A1, SELENON,
SEPTIN9, SERPINH1, SF1, SF3A2, SH3BP5L, SH3GL1, SKI, SLC12A4, SLC27A4, SLC2A4RG, SLC38A10, SLC39A7, SLC4A2, SMARCD2, SMG5, SND1, SORBS3, SPINT5P, SREBF2, STRN4, SUPT6H, SURF4, SZRD1, TAB3, TAOK2,
TBC1D9B, TFE3, TIMP2, TKT, TLN1, TM9SF4, TMED9, TMEM129, TMEM184B, TMEM214, TMEM259, TNFRSF1A, TNRC18, TPD52L2, TRAF7, TRIM28, TSPAN17, TTLL12, TTYH3, TWIST1, U2AF2, UBA1, UBE2Z, UBTD1, UBTF,
UPF1, USF2, USP19, USP5, VARS1, VAT1, WDR1, WDR81, WDTC1, WIZ, XAB2, YKT6, ZBTB12, ZBTB7B, ZC3H14, ZC3H7B, ZDHHC5, ZDHHC7, ZDHHC8, ZFAND3, ZNF316, ZNF512B, ZNF768, ZNF865, ZYX
